Organism: Dictyostelium discoideum
Source: Gene Ontology annotations
Aspect: molecular function
Evidence codes: IBA biological aspect of ancestor; IEA electronic annotation

Genes annotated directly (6):
- DDB_G0286507 (RNA recognition motif-containing protein RRM): enables, IBA
- DDB_G0276419 (thioesterase superfamily protein): enables, IEA; IBA
- DDB_G0289161 (hypothetical protein): enables, IEA; IBA
- DDB_G0295733 (thioesterase superfamily protein): enables, IEA; IBA
- DDB_G0292458 (hypothetical protein): enables, IBA
- DDB_G0270262 (hypothetical protein): enables, IBA

Further genes annotated to more specific terms (5):
DDB_G0269756, DDB_G0267598, DDB_G0267600, DDB_G0287741, hibch

GO term: fatty acyl-CoA hydrolase activity
Catalysis of the reaction: a fatty acyl-CoA + H2O = a fatty acid + CoA + H+.
Identifier: GO:0047617
Synonyms: acyl-CoA thioesterase activity; acyl-CoA thiolesterase activity
Parent terms: is a acyl-CoA hydrolase activity
Child terms with annotated genes: short-chain fatty acyl-CoA hydrolase activity (5)
